# RZZ complex

Organism: Saccharomyces cerevisiae S288C
Source: Gene Ontology annotations
Aspect: cellular component
Evidence codes: IBA biological aspect of ancestor

A kinetochore component required for both meiotic and mitotic spindle assembly checkpoints.

Genes annotated directly (1):
- DSL1 (Dsl1p): part of, IBA

Identifier: GO:1990423
Synonyms: Rod-Zwilch-Zw10 complex
Parent terms: is a protein-containing complex; part of kinetochore
